Disease: Stage III Gallbladder Cancer AJCC v8
Species: Homo sapiens
Database: DisGeNET, all sources
UMLS: C4525302
Class: Neoplastic Process

Score 0.1 to 0.3 (3):
ERBB2, KRAS, TP53

Score below 0.1, mostly text-mined (364):
CYP1A1, VEGFA, IL6, EGFR, HIF1A, PIK3CA, PIK3CB, PIK3CD, PIK3CG, SGCB, AKT1, CCK, EPHB2, MAPK1, TNF, BCL2, CD44, CLIC1, CTNNB1, EZH2, GSTM1, MMP2, MMP9, OGG1, CD274,
APOB, CASP8, IDH1, PTEN, UQCRFS1, ZFX, PSCA, RIPK1, RALBP1, WIF1, ABCG8, MIR143, APC, BIRC3, BMI1, CDKN2A, CEACAM5, CRP, CCN2, CYP1B1, CYP7A1, DCC, DUSP1, ERBB3, GABPA,
GLI1, SFN, GSTT1, HLA-A, MYC, NFE2L2, PGF, ABCB1, SERPINB5, PIM1, PKM, MAPK3, PTGS2, SPOCK1, STAT3, TGFB1, TLR2, TLR4, TPT1, VIM, PROM1, PPIG, KEAP1, KRR1, TBC1D9,
PHLPP1, SSBP2, DKK3, HPGDS, STOML2, SYTL2, MEG3, AFAP1-AS1, MALAT1, MIR145, MIR146B, TPTE2P1, MINCR, H3P10, NAT2, ACTB, ADRA2A, ADRB3, GRK2, JAG1, AGT, AKT2, ALB, ALCAM, ALDH1A1,
ANXA2, BIRC2, APRT, FAS, FASLG, ATP5F1B, AXL, B2M, BDNF, BRAF, CA9, CALM1, CALM2, CALM3, CCKAR, KRIT1, CCNB1, CDC25A, CDK2, CDK6, CDKN1A, CDKN1C, CDO1, CDX2, CETP,
CCR5, CCR7, CLDN7, CR1, CSF3, CYP17A1, DNMT1, TYMP, EGF, EIF4E, EMP3, STOM, ERCC2, ESR1, FKTN, FEN1, FGF3, VEGFD, FOXL1, FOXM1, FLNC, GATA6, GCNT2, GPC3, GOT1,
GSTM3, GSTP1, HDAC1, HDGF, HGF, HK2, HLA-B, HLA-C, HSP90AA1, HSPD1, IL10, IL11, ITGA6, EIF6, JAK2, KPNA2, KRT19, STMN1, LASP1, LDHA, LEP, LEPR, LIFR, LPP, TACSTD2,
EPCAM, SMAD3, MBD1, MCM2, MDM4, MFAP1, MGMT, MIF, MLH1, MPG, ABCC1, MSH2, MSH3, MT-CO2, MTHFR, MUC2, MYBL2, CEACAM6, NME1, NOS2, NT5E, NTRK2, PA2G4, PC, PDK1,
PGK1, PGR, PHB1, PIN1, PKLR, PML, POLG, POU5F1, PPP1R10, PRKCE, MAPK8, PSAP, PVT1, RNASEL, ROCK1, RPL6, S100A8, CCL18, CXCL12, MAP2K4, SFRP4, SHBG, SHH, HLTF, SNAI1,
SNCG, SOD3, SREBF1, SST, SULT2B1, TAC1, TACR1, TAGLN, TCF12, TERT, TGFBR2, TGM2, THBS1, TIMP1, TIMP2, TP53BP2, TP73, TPD52, TRAF3, TRO, UCP2, VDR, VEGFC, VLDLR, BEST1,
XPC, XRCC1, ZBTB16, ST8SIA4, HMGA2, AXIN2, BAP1, SOCS1, EIF3D, CFLAR, SPHK1, MBD2, SKAP2, CLDN1, IL32, CYP7B1, SCAMP1, CROCC, FAM30A, SCO2, ABCB6, HIPK3, DLC1, NDRG1, YAP1,
CIB2, HTATIP2, OLFM4, TRIM31, RASSF1, NEDD4L, BRD4, ELP5, CIZ1, ABI3BP, TENM4, GNL3, PLEK2, LATS2, NOX1, FOXP1, BBC3, DKK2, UHRF1, PLCE1, CLDN18, CYP39A1, UBR5, HSD17B7, NLK,
WWOX, DLL4, RRN3, NSUN2, RNF125, PBRM1, TENM3, EIF5A2, TMPRSS4, TWNK, SLC12A9, SEMA6A, ACE2, FSD1, SLC25A22, CAMKMT, CPEB4, PDCD1LG2, CLPTM1L, ARHGAP24, FSD1L, AKT1S1, TPTE2, CYTOR, NEK7,
CREBRF, NMRAL2P, MACC1, LINC01194, MIR136, MIR182, MIR19A, MIR206, MIR223, MIR27A, MIR29C, MIR30A, MIR30D, MIR31, MIR33A, MIR34A, MIR342, MIR370, MIR372, MIR433, SNORA21, POU5F1P3, MNX1-AS1, POU5F1P4, UCA1,
SNORA74B, MIR33B, MIR421, MIR570, MIR663A, MUC5B, MIR765, HOTAIR, LINC01133, COMMD3-BMI1, LINC-ROR, NPTN-IT1, IATPR, GCASPC
